NUMBL (Homo sapiens): relations recorded in curated interaction databases

NUMBL interacts with ACE2 (BioGRID) [PMID 34709727]; ACTB (BioGRID) [PMID 34079125]; ACTN1 (BioGRID) [PMID 21988832]; ALK (IntAct/BioGRID) [PMID 35384245]; AP2B1 (BioGRID) [PMID 34079125]; APP (HPRD) [PMID 12011466]; ARF6 (BioGRID) [PMID 34079125]; ATXN1 (IntAct/BioGRID/HPRD) [PMID 16713569]; BCAR1 (BioGRID) [PMID 33001583]; BHLHE40 (BioGRID) [PMID 21988832]; BSG (BIND) [PMID 15688292]; BTBD8 (IntAct/BioGRID) [PMID 26496610, 29262337]; C10orf88 (BioGRID) [PMID 33961781]; C11orf52 (BioGRID) [PMID 34079125]; CAV1 (BioGRID) [PMID 34079125]; CBY1 (IntAct/BioGRID) [PMID 27173435]; CCDC6 (BioGRID) [PMID 32062451]; CDH1 (BioGRID) [PMID 25468996]; CDK5 (IntAct) [PMID 32814053]; CHI3L1 (BIND) [PMID 15688292]; CLSTN1 (IntAct) [PMID 32814053]; CLTA (BioGRID) [PMID 34079125]; CLTB (BioGRID) [PMID 34079125]; CTDSPL (IntAct/BioGRID) [PMID 27880917]; CXADR (BioGRID) [PMID 34079125].
NUMBL interacts with DDRGK1 (BioGRID) [PMID 32807901]; DIRAS3 (BioGRID) [PMID 34079125]; DNAJC5 (BioGRID) [PMID 33957083]; DVL2 (BioGRID) [PMID 36398662]; EGFR (IntAct/BioGRID) [PMID 16273093, 35384245]; EPHA7 (IntAct/BioGRID) [PMID 35384245]; EPS15 (BIND/HPRD) [PMID 9303539]; ESR1 (IntAct/BioGRID) [PMID 31527615]; ESRP2 (BioGRID) [PMID 21988832]; EZR (IntAct/BioGRID) [PMID 29568061, 34079125]; FGFR1 (IntAct/BioGRID) [PMID 35384245]; FGFR4 (IntAct/BioGRID) [PMID 35384245]; FLOT1 (BioGRID) [PMID 34079125]; GAA (BioGRID) [PMID 21988832]; GBF1 (BioGRID) [PMID 31519766]; GJA1 (BioGRID) [PMID 34079125]; GJD3 (BioGRID) [PMID 34079125]; GPATCH8 (BioGRID) [PMID 21988832]; GRIP1 (BioGRID) [PMID 10896157]; GTSE1 (IntAct/BioGRID) [PMID 26496610]; HNRNPL (BioGRID) [PMID 28611215]; HRAS (BioGRID) [PMID 30442766]; IGF1R (IntAct/BioGRID) [PMID 35384245]; IKBKG (BioGRID) [PMID 28974699]; KBTBD4 (BioGRID) [PMID 33417871].
NUMBL interacts with KBTBD7 (IntAct/BioGRID) [PMID 28514442, 33961781]; KRAS (BioGRID) [PMID 30442766, 34079125]; LAMP2 (BioGRID) [PMID 34079125]; LAMP3 (BioGRID) [PMID 34079125]; LAMTOR1 (BioGRID) [PMID 34079125]; LCK (BioGRID) [PMID 34079125]; LIMA1 (IntAct/BioGRID) [PMID 26496610]; LNX1 (BioGRID) [PMID 29121065]; LYN (BioGRID) [PMID 34079125]; MAGED1 (BioGRID) [PMID 21988832]; MARCKS (BioGRID) [PMID 34079125]; NAA40 (BioGRID) [PMID 33916271]; NHLRC2 (BioGRID) [PMID 30397336]; NOTCH1 (HPRD) [PMID 9169836, 17116748]; NRAS (BioGRID) [PMID 30442766, 30639242]; NTRK1 (IntAct/BioGRID) [PMID 35384245]; NUMB (BioGRID) [PMID 33961781]; OCLN (BioGRID) [PMID 34079125]; PCM1 (BioGRID) [PMID 32062451]; PEX14 (BioGRID) [PMID 34079125]; PFN1 (BioGRID) [PMID 34079125]; PIK3R1 (IntAct) [PMID 32814053]; PML (BioGRID) [PMID 34795231]; PSMA3 (IntAct/BioGRID) [PMID 21988832]; PTPRA (BioGRID) [PMID 32062451].
NUMBL interacts with RAB11A (BioGRID) [PMID 34079125, 37232246]; RAB25 (BioGRID) [PMID 37232246]; RAB35 (BioGRID) [PMID 34079125]; RAB3IP (IntAct/BioGRID) [PMID 27173435]; RAB4A (BioGRID) [PMID 34079125]; RAB9A (BioGRID) [PMID 34079125]; RBFOX1 (IntAct/BioGRID/HPRD) [PMID 16713569]; RET (BioGRID) [PMID 32062451]; RHOF (BioGRID) [PMID 31871319]; RHOJ (BioGRID) [PMID 31871319]; RHOQ (BioGRID) [PMID 31871319]; RIPK1 (BioGRID) [PMID 21988832]; ROR1 (IntAct/BioGRID) [PMID 35384245]; ROR2 (IntAct/BioGRID) [PMID 35384245]; SFN (IntAct) [PMID 36931259]; SIAH1 (BioGRID) [PMID 21988832]; SLC1A1 (IntAct/BioGRID) [PMID 28514442, 33961781]; SMAP2 (BioGRID) [PMID 29395067]; SPSB3 (IntAct/BioGRID) [PMID 25416956, 32296183]; STX6 (BioGRID) [PMID 34079125]; STX7 (BioGRID) [PMID 34079125]; SWSAP1 (IntAct) [PMID 31665741]; TAB2 (BioGRID/HPRD) [PMID 18299187, 21988832]; TGOLN2 (IntAct/BioGRID) [PMID 29568061]; THPO (BioGRID) [PMID 21988832].
NUMBL interacts with TMC5 (BioGRID) [PMID 21988832]; TRAF5 (BioGRID) [PMID 21988832, 22593207]; TRAF6 (BioGRID) [PMID 20079715, 21988832, 22593207, 28974699]; TULP3 (BioGRID) [PMID 33187986]; UBE3A (BioGRID) [PMID 31329371]; UNC5CL (IntAct/BioGRID) [PMID 28514442, 33961781]; VASP (BioGRID) [PMID 34079125]; XPO1 (BioGRID) [PMID 26673895]; YWHAB (IntAct/BioGRID) [PMID 28514442, 33961781, 35271311, 36931259]; YWHAE (IntAct/BioGRID) [PMID 35271311, 36931259]; YWHAG (IntAct/BioGRID/HPRD) [PMID 15324660, 28514442, 33961781, 35271311, 36931259]; YWHAH (IntAct/BioGRID) [PMID 28514442, 33961781, 35271311, 36931259]; YWHAQ (IntAct/BioGRID) [PMID 36931259]; YWHAZ (BioGRID) [PMID 35271311, 36931259]; ZFPL1 (BioGRID) [PMID 34079125]; ZRANB1 (BioGRID) [PMID 35944360].